Meckel syndrome 9
Danio rerio, Alliance of Genome Resources disease annotations

A Meckel syndrome that has material basis in compound heterozygous mutation in the B9D1 gene on chromosome 17p11.2.

Identifier: DOID:0061294
Synonyms: Meckel Syndrome, Type 9; MKS9
Parent terms: is a autosomal recessive disease; is a Meckel syndrome
Evidence codes: IEA electronic annotation

Associated genes (1):
- b9d1 (B9 domain containing 1): implicated via orthology, IEA based on B9D1 (Hsa)
